Set: Negative Regulation of Response to Cytokine Stimulus (GO:0060761)
Species: Homo sapiens
Database: Enrichr library GO Biological Process 2026
Set type: genes annotated to a Gene Ontology biological process
Resource: http://www.geneontology.org/

Genes (17):
APOA1 IL11 IL11RA IL36RN IL6 IL6ST IRAK3 KLF4 MAP2K5 MAPK7 PALM3 PTPRC SH2B3 SIGIRR SORL1 TLE5 ZNF675
